Organism: Rattus norvegicus
Source: Gene Ontology annotations
Aspect: molecular function
Evidence codes: EXP inferred from experiment; IBA biological aspect of ancestor; IDA direct assay; IEA electronic annotation; ISO sequence orthology

Genes annotated directly (1):
- Aga (aspartylglucosaminidase): enables, EXP PMID:1554372; IDA PMID:2775174; IEA; IBA; 1 more

Shown not to apply (1):
- Asrgl1 (asparaginase and isoaspartyl peptidase 1): enables, ISO

GO term: N4-(beta-N-acetylglucosaminyl)-L-asparaginase activity
Catalysis of the reaction: N(4)-(beta-N-acetyl-D-glucosaminyl)-L-asparagine + H2O = N-acetyl-beta-D-glucosaminylamine + L-aspartate + H+.
Identifier: GO:0003948
Parent terms: is a hydrolase activity, acting on carbon-nitrogen (but not peptide) bonds, in linear amides
